GO term: nuclear telomere cap complex
Species: Sus scrofa
Database: Gene Ontology annotations
Description: A complex of DNA and protein located at the end of a linear chromosome in the nucleus that protects and stabilizes a linear chromosome.
Identifier: GO:0000783
Parent terms: is a telomere cap complex; is a nuclear protein-containing complex
Child terms with annotated genes: shelterin complex (7); CST complex (3)
Aspect: cellular component
Evidence codes: IBA biological aspect of ancestor; IEA electronic annotation

Genes annotated directly (2):
- POT1 (protection of telomeres 1): part of, IBA; IEA
- TERF1 (telomeric repeat binding factor 1): part of, IBA; IEA

Genes annotated directly: part of, IEA (4):
- ACD (ACD shelterin complex subunit and telomerase recruitment factor)
- TERF2 (telomeric repeat binding factor 2)
- TERF2IP (TERF2 interacting protein)
- TINF2 (TERF1 interacting nuclear factor 2)

Further genes annotated to more specific terms (4):
CTC1, TERB1, TEN1, STN1
